retromer, cargo-selective complex
Mus musculus, Gene Ontology annotations

The trimeric subcomplex of the retromer, believed to be closely associated with the membrane. This trimeric complex is responsible for recognizing and binding to cargo molecules. The complex comprises three Vps proteins in both yeast and mammalian cells: Vps35p, Vps29p, and Vps26p in yeast, and VPS35, VPS29 and VPS26A or VPS26B in mammals.

Identifier: GO:0030906
Synonyms: cargo-selective retromer subcomplex; retromer complex, inner shell; retromer CSC; retromer, cargo recognition complex; retromer, CRC
Parent terms: is a membrane protein complex; part of retromer complex
Aspect: cellular component
Evidence codes: IBA biological aspect of ancestor; IEA electronic annotation; ISO sequence orthology

Genes annotated directly (4):
- Vps35 (VPS35 retromer complex component): part of, IEA; ISO
- Vps26a (VPS26 retromer complex component A): part of, IBA; IEA; ISO
- Vps26b (VPS26 retromer complex component B): part of, IBA
- Vps29 (VPS29 retromer complex component): part of, IEA; ISO
